Relations of Homo sapiens GOSR2 in curated interaction databases, through Pathway Commons

GOSR2 interacts with APP (BioGRID) [PMID 21832049]; AQP6 (IntAct/BioGRID) [PMID 32296183]; ARF1 (HPRD) [PMID 15781476]; ARL13B (IntAct/BioGRID) [PMID 32296183]; ATP2A1 (BioGRID) [PMID 34079125]; B3GAT1 (BioGRID) [PMID 34079125]; BET1 (IntAct/BioGRID/HPRD) [PMID 9094723, 29568061, 32296183, 33961781, 35271311]; BET1L (BioGRID) [PMID 35271311]; BLCAP (IntAct/BioGRID) [PMID 32296183]; BTNL9 (BioGRID) [PMID 33961781]; CDC42 (BioGRID) [PMID 31871319]; CFTR (IntAct) [PMID 36012204]; CHRNA4 (BioGRID) [PMID 33961781]; CHST7 (BioGRID) [PMID 33961781]; CLEC12A (IntAct/BioGRID) [PMID 26186194, 28514442, 33961781]; CREB3L1 (IntAct/BioGRID) [PMID 32296183]; CSGALNACT2 (IntAct/BioGRID) [PMID 28514442, 33961781]; CX3CL1 (BioGRID) [PMID 33961781]; CYB561 (IntAct/BioGRID) [PMID 32296183]; CYBRD1 (IntAct/BioGRID) [PMID 32296183]; DERL1 (BioGRID) [PMID 34079125]; DKK3 (IntAct/BioGRID) [PMID 28514442, 33961781]; DNAJC25 (BioGRID) [PMID 33957083]; EBAG9 (BioGRID) [PMID 34079125]; EBP (IntAct/BioGRID) [PMID 32296183].
GOSR2 interacts with ELOVL4 (IntAct/BioGRID) [PMID 32296183]; ELOVL5 (IntAct/BioGRID) [PMID 32296183]; EMC1 (BioGRID) [PMID 27342126]; EMC2 (BioGRID) [PMID 27342126]; EMD (BioGRID) [PMID 34079125]; ERGIC1 (BioGRID) [PMID 34079125]; ERGIC2 (BioGRID) [PMID 34079125]; FAM174A (IntAct/BioGRID) [PMID 32296183]; FAM209A (IntAct/BioGRID) [PMID 32296183]; FATE1 (IntAct/BioGRID) [PMID 32296183]; FHIP2A (IntAct/BioGRID) [PMID 34882091]; FMO1 (HPRD) [PMID 9094723]; GJD3 (BioGRID) [PMID 34079125]; GOLGA8DP (IntAct) [PMID 25416956]; GOLGA8EP (BioGRID) [PMID 25416956]; GOLGA8F (IntAct/BioGRID) [PMID 25416956]; GOLGA8G (IntAct) [PMID 25416956]; GOLM1 (IntAct) [PMID 27569582]; GOSR1 (BioGRID/HPRD) [PMID 9094723, 35271311]; GPR152 (IntAct/BioGRID) [PMID 32296183]; GPR42 (IntAct/BioGRID) [PMID 32296183]; GPRC5B (BioGRID) [PMID 33961781]; GPX8 (IntAct/BioGRID) [PMID 32296183]; HIBADH (IntAct/BioGRID) [PMID 32296183]; HNF4A (BIND) [PMID 14988562].
GOSR2 interacts with HRAS (IntAct) [PMID 30194290]; HSD17B11 (BioGRID) [PMID 34079125]; HSD17B13 (IntAct/BioGRID) [PMID 32296183]; HSD3B7 (BioGRID) [PMID 34079125]; IER3IP1 (IntAct/BioGRID) [PMID 32296183]; JAGN1 (IntAct/BioGRID) [PMID 32296183]; KASH5 (IntAct/BioGRID) [PMID 25416956, 32296183]; KRAS (IntAct/BioGRID) [PMID 30194290]; KRTCAP3 (BioGRID) [PMID 33961781]; LEUTX (IntAct/BioGRID) [PMID 32296183]; LIME1 (IntAct/BioGRID) [PMID 32296183]; LMNA (BioGRID) [PMID 24623722]; LPAR1 (BioGRID) [PMID 33961781]; MAPT (IntAct) [PMID 35063084]; MARCHF8 (IntAct/BioGRID) [PMID 32296183]; MFF (IntAct/BioGRID) [PMID 32296183]; MFSD14B (IntAct/BioGRID) [PMID 32296183]; MFSD5 (IntAct/BioGRID) [PMID 32296183]; MMGT1 (IntAct/BioGRID) [PMID 27342126, 32296183]; NAPA (IntAct/BioGRID/HPRD) [PMID 9349823, 30833792, 35271311]; NIPAL1 (BioGRID) [PMID 33961781]; NRAS (IntAct/BioGRID) [PMID 30194290]; NSF (BioGRID/HPRD) [PMID 9349823, 35271311]; OCRL (IntAct) [PMID 25107275]; OTULINL (BioGRID) [PMID 31056421].
GOSR2 interacts with PELI1 (IntAct/BioGRID) [PMID 32296183]; PHB1 (BioGRID) [PMID 26344197]; PTP4A2 (BioGRID) [PMID 36300783]; PTPN1 (BioGRID) [PMID 32877691]; RAB7A (BioGRID) [PMID 34432599]; RAC2 (BioGRID) [PMID 31871319]; RETREG3 (IntAct/BioGRID) [PMID 32296183]; RHOA (BioGRID) [PMID 31871319]; RHOC (BioGRID) [PMID 31871319]; RHOD (BioGRID) [PMID 31871319]; RHOG (BioGRID) [PMID 31871319]; RHOH (BioGRID) [PMID 31871319]; RIC3 (IntAct/BioGRID) [PMID 32296183]; RND2 (BioGRID) [PMID 31871319]; RNF19B (IntAct/BioGRID) [PMID 32296183]; RNF4 (BioGRID) [PMID 29180619]; SASH3 (HPRD) [PMID 9094723]; SCFD1 (BioGRID) [PMID 35271311]; SEC22B (IntAct/BioGRID/HPRD) [PMID 9094723, 28514442, 33961781, 35271311]; SEC61B (BioGRID) [PMID 34079125]; SEC62 (BioGRID) [PMID 34079125]; SFT2D3 (BioGRID) [PMID 35271311]; SLC10A1 (IntAct/BioGRID) [PMID 32296183]; SLC10A6 (IntAct/BioGRID) [PMID 32296183]; SLC30A4 (BioGRID) [PMID 33961781].
GOSR2 interacts with SPAG4 (IntAct/BioGRID) [PMID 32296183]; ST7 (BioGRID) [PMID 29395067]; STX12 (IntAct/BioGRID) [PMID 26186194, 28514442, 33961781]; STX1A (IntAct/BioGRID) [PMID 32296183]; STX4 (IntAct/BioGRID) [PMID 25416956, 32296183]; STX5 (IntAct/BioGRID/HPRD) [PMID 9094723, 9647643, 11927603, 32296183, 35271311]; STX6 (IntAct/BioGRID) [PMID 25416956, 26186194, 28514442, 33961781]; STX7 (IntAct/BioGRID) [PMID 26186194, 28514442, 33961781]; STX8 (BioGRID) [PMID 33961781]; TAF1 (BIND) [PMID 12808131]; TAX1BP1 (BioGRID) [PMID 33545068]; TCTN2 (IntAct/BioGRID) [PMID 26638075]; TCTN3 (IntAct/BioGRID) [PMID 26638075]; TLCD4 (IntAct/BioGRID) [PMID 32296183]; TM4SF19 (IntAct/BioGRID) [PMID 32296183]; TMCO5A (IntAct/BioGRID) [PMID 32296183]; TMEM106A (IntAct/BioGRID) [PMID 32296183]; TMEM106C (IntAct/BioGRID) [PMID 32296183]; TMEM17 (IntAct/BioGRID) [PMID 26638075]; TMEM205 (IntAct/BioGRID) [PMID 32296183]; TMEM35A (IntAct/BioGRID) [PMID 32296183]; TRDN (IntAct/BioGRID) [PMID 28514442, 33961781]; TRIM25 (BioGRID) [PMID 29117863]; TRIM67 (BioGRID) [PMID 36215168]; TTYH1 (BioGRID) [PMID 33961781].
GOSR2 interacts with USE1 (BioGRID) [PMID 33961781]; USO1 (BioGRID/HPRD) [PMID 10903204, 11927603]; VAMP4 (IntAct/BioGRID) [PMID 28514442, 33961781]; VAMP5 (IntAct/BioGRID) [PMID 30833792, 33961781]; VAPA (IntAct/BioGRID) [PMID 26496610]; ZRANB1 (BioGRID) [PMID 35944360].